Organism: Homo sapiens
Source: Enrichr library GeDiPNet 2023
Set type: genes associated with a disease
Resource: http://gedipnet.bicnirrh.res.in/

Genes (132):
AIP, ANG, ANXA11, ARSA, ATP1A3, ATXN2, B4GALNT1, BCS1L, BPTF, C19orf12, C9orf72, CASR, CCNF, CFAP410, CHCHD10, CHMP2B, COX10, COX15, COXFA4, CTSF, CUL4B, DAO, DCTN1, DDC, DEAF1,
DGCR2, DGCR6, DGCR8, ECHS1, EIF2B1, EIF2B2, EIF2B3, EIF2B4, EIF2B5, ELP1, EPHA4, EPM2A, ERBB4, ESS2, FIG4, FOXRED1, FTL, FUS, GABRG2, GLE1, GLT8D1, GNA11, GNAS, GRIN2A, HDAC8,
HGSNAT, HLA-DQB1, HLA-DRB1, HNRNPA1, LAS1L, LEPR, LIPT1, MAP6, MATR3, MED12, MTFMT, MTPAP, NAGS, NDUFA10, NDUFA12, NDUFA13, NDUFA2, NDUFA9, NDUFAF2, NDUFAF5, NDUFAF6, NDUFS1, NDUFS2, NDUFS3, NDUFS4,
NDUFS7, NDUFS8, NDUFV1, NDUFV2, NEFH, NEK1, NF2, NHLRC1, NTRK1, OPTN, PANK2, PDCD1, PDE11A, PDGFB, PDHA1, PET100, PFN1, PGK1, PLA2G6, POLG, PON1, PON2, PON3, PPARGC1A, PRKACA,
PRKAR1A, PRNP, PRPH, PSAP, PSMD12, RNF168, SARDH, SDHA, SLC19A3, SLC39A4, SLC6A19, SMARCB1, SOD1, SPART, SQSTM1, SRPX2, SUFU, SURF1, TACO1, TAF15, TARDBP, TBK1, TBX1, TREM2, TUBB3,
UBQLN2, UNC13A, USP8, VAPB, VCP, VPS13A, ZFYVE26

Set: Mood Swings
